GO term: alpha-1,6-mannosylglycoprotein 6-beta-N-acetylglucosaminyltransferase activity
Species: Canis lupus familiaris
Database: Gene Ontology annotations
Description: Catalysis of the reaction: UDP-N-acetyl-D-glucosamine + N-acetyl-beta-D-glucosaminyl-1,2-alpha-D-mannosyl-1,3(6)-(N-acetyl-beta-D-glucosaminyl-1,2-alpha-D-mannosyl,1,6(3))-beta-D-mannosyl-1,4-N-acetyl-beta-D-glucosaminyl-R = UDP + N-acetyl-beta-D-glucosaminyl-1,2-(N-acetyl-beta-D-glucosaminyl-1,6)-1,2-alpha-D-mannosyl-1,3(6)-(N-acetyl-beta-D-glucosaminyl-1,2-alpha-D-mannosyl-1,6(3))-beta-D-mannosyl-1,4-N-acetyl-beta-D-glucosaminyl-R. Only branched mannose glycopeptides with non-reducing N-acetylglucosamine terminal residues act as acceptors.
Identifier: GO:0030144
Synonyms: alpha-1,3(6)-mannosylglycoprotein beta-1,6-N-acetylglucosaminyltransferase activity; alpha-1,6-mannosyl-glycoprotein 6-beta-N-acetylglucosaminyltransferase activity
Parent terms: is a acetylglucosaminyltransferase activity; is a catalytic activity, acting on a glycoprotein
Aspect: molecular function
Evidence codes: IBA biological aspect of ancestor; IEA electronic annotation

Genes annotated directly (2):
- MGAT5B (alpha-1,6-mannosylglycoprotein 6-beta-N-acetylglucosaminyltransferase B): enables, IEA; IBA
- MGAT5 (alpha-1,6-mannosylglycoprotein 6-beta-N-acetylglucosaminyltransferase): enables, IEA; IBA
